Gene set: Multiple Chronic Conditions
Species: Homo sapiens
Database: Enrichr library DisGeNET
Set type: genes associated with a disease
Resource: https://www.disgenet.org

Genes (66):
ABCA3, ABCB1, ABCB4, ABCB6, ABCC1, ABCG2, ABO, ALB, ALMS1, AR, ATF4, BCL9, C1QBP, CARF, CCP110, CD274, CNTRL, COL7A1, CXCL8, DNA2, EGFR, ERBB2, ERBB3, FBN1, FLT3,
GAB1, GOLPH3, HLA-DQB1, HMGB1, IDH1, JAK2, KIF5B, LAMP3, LRP1, LRRK2, LSAMP, MAX, MDM4, MGMT, MIR196A2, MIR21, MMP1, MSH3, MTOR, MTSS1, MVP, MYD88, NCS1, NTRK1, OPRD1,
PAEP, PDB1, PIK3CA, PLP1, PTPRA, RARG, RET, RPSA, SERINC5, SLC9A6, SMARCA1, SNAI1, SPARC, SPHK2, TBC1D9, ZDHHC9
